# RP11-1094M14.4

Organism: Homo sapiens
Source: miEAA, NPInter mature

microRNAs (2):
- hsa-miR-382-5p
- hsa-miR-668-3p
